Organism: Homo sapiens
Source: miEAA, miRTarBase mature

microRNAs (20):
- hsa-miR-1-5p
- hsa-miR-10b-5p
- hsa-miR-1277-5p
- hsa-miR-16-5p
- hsa-miR-21-5p
- hsa-miR-24-3p
- hsa-miR-3200-5p
- hsa-miR-3646
- hsa-miR-3677-5p
- hsa-miR-4460
- hsa-miR-4727-3p
- hsa-miR-4738-3p
- hsa-miR-4766-5p
- hsa-miR-503-5p
- hsa-miR-5692a
- hsa-miR-5692b
- hsa-miR-5692c
- hsa-miR-587
- hsa-miR-6831-3p
- hsa-miR-99b-5p

microRNA set: DDHD2
